# trail

Organism: Homo sapiens
Source: Harmonizome dataset GeneRIF Biological Term Annotations
Set type: biological term
Association: gene-biological term associations from literature-supported statements describing functions of genes
Measurement: association by literature curation

Genes (189):
XAF1, IL3RA, NOS1, STAT1, PAWR, TIMP3, IFNA1, TNFRSF10A, CCDC26, MAGED2, AURKB, TNFRSF10B, PRDX1, TF, SOCS3, LGALS3, CASP10, GSTP1, EGR1, CYLD, SP1, MMP2, HSPA4, PIK3CG, PRKCE,
CBLB, CCND3, PPP1R1B, TNFSF11, PARP1, NCAM1, BAD, MIR137, BIRC2, MVP, TCF3, MTDH, ROCK1, BAK1, FOXO3, SLC25A5, PMAIP1, BAX, MIR34A, DDX5, ITGAL, IL18, PRDX4, BCL2L1, MCL1,
IL27, TNF, PTGS2, MAPK3, SERPINF1, EZH2, HSPA5, IFI6, MIR221, CCN2, TNFSF13B, IL12A, NCOR2, JUN, IRF7, PEBP1, CDK15, VEGFA, CASP8, BAG3, CDK4, NFATC1, IFN1@, TLR3, NFKB1,
EIF2AK3, KIF2C, MAPK8, PRKCQ, ABCB1, IL21, BCL2, BID, BIRC5, CXCL8, PRDX6, TNFRSF10D, MIR182, NCOA3, HOMER1, MET, DIABLO, IGF1R, PRAME, PPP3R1, H2AX, GMDS, AKT1, PDCD4, FAS,
HIF1A, MIR130A, CASP3, IL10, PVR, CYCS, WT1, CCL8, MAPK1, BCL2L11, UBE2C, PRKCD, CFLAR, TERT, TNFRSF10C, AFP, CXCL10, KLRD1, RBM5, TNFSF15, TNFSF10, NFKBIA, PTEN, MADD, IGFBP3,
CREBBP, FADD, BRCA1, TP53, BIRC3, HMGB1, BBC3, YY1, CHEK2, MUC16, KPNB1, CD4, PRKAB1, CD34, XIAP, ERBB2, CASP2, MAPK14, ADAM17, RIPK1, KLRK1, MIR222, SPI1, HRAS, ABL1,
IKBKB, PIK3CA, TNFRSF6B, NF1, KRT8, PPP2R1B, PDGFB, AURKA, PACS2, BCR, IFT57, NT5E, IRF1, IFNG, PLAU, BIK, BNIPL, CDA, HSF1, CASP4, PPP2CA, TLR7, TNFRSF1A, NAB2, CTNNB1,
TGFA, CBL, FASLG, SRC, PUS10, DDIT3, FGF2, TNFRSF11B, COMT, PROC, MDM2, ATM, RELA, SERPINH1
